Stomach_Bonelli10_61genes
Homo sapiens, GeneSigDB

Table 4 Functional grouping of genes that were upregulated and downregulated after ibuprofen treatment

Tissue: Stomach
Study organism: Human
Platform: Custom Oligo Array
Source paper: PMID 20548326, Table41

Genes (60):
CASP10 CASP3 CASP7 CASP8 CASP9 CCNE1 CDC25A CDC25B CDC25C CDK1 CDKN1A CDKN1B CDT1 CYP1A1 CYP1B1 CYP20A1 CYP2B6 CYP2C9 CYP2J2 CYP3A4 CYP3A5 CYP3A7 CYP4F11 CYP4F12 CYP4F8
DFFA DFFB DHFR E2F1 FEN1 GADD45A GADD45B GADD45G LIG1 MCM2 MCM3 MCM4 MCM5 MCM6 MCM7 MDM2 ORC1 ORC2 ORC4 ORC5 ORC6 PCNA POLA1 POLA2 POLD2
POLD3 POLE2 POLE4 RB1 RRM2 TK1 TP53 TP53I3 TP53INP1 TYMS
